# cytosolic large ribosomal subunit

Organism: Aspergillus nidulans FGSC A4
Source: Gene Ontology annotations
Aspect: cellular component
Evidence codes: IBA biological aspect of ancestor; IEA electronic annotation; TAS traceable author statement

The large subunit of a ribosome located in the cytosol.

Genes annotated directly (3):
- ANIA_02263 (ribosome biogenesis GTPase LSG1): part of, IEA
- aspf8 (ribosomal protein P2): part of, IEA
- rpl16a (ribosomal 60S subunit protein L16): part of, TAS PMID:11170736; IBA

Genes annotated directly: part of, IBA; IEA (12):
ANIA_01013, ANIA_01228, ANIA_02301, ANIA_02734, ANIA_05520, ANIA_06082, ANIA_06181, ANIA_07354, ANIA_10416, ANIA_10740, ANIA_11419, rpL3

Genes annotated directly: part of, IBA (29):
- AN4452-2
- ANIA_00262 (60S ribosomal protein uL11)
- ANIA_00278 (60S ribosomal protein eL29)
- ANIA_00433 (60S ribosomal protein eL20)
- ANIA_00445 (ribosomal 60S subunit protein L15)
- ANIA_00570 (60S ribosomal uL24 domain-containing protein)
- ANIA_01122 (60S ribosomal protein uL1)
- ANIA_01166 (60S ribosomal protein eL6)
- ANIA_02275 (60S ribosomal protein uL2)
- ANIA_02980 (60S ribosomal protein eL33)
- ANIA_04222 (60S ribosomal eL27 domain-containing protein)
- ANIA_04475 (60S ribosomal protein uL5)
- ANIA_04494 (60S ribosomal protein uL14)
- ANIA_04522 (60S ribosomal eL34 domain-containing protein)
- ANIA_04802 (60S ribosomal protein eL21)
- ANIA_05800 (60S ribosomal protein eL18)
- ANIA_06083 (60S ribosomal protein uL16)
- ANIA_06500 (60S ribosomal protein L28)
- ANIA_06629 (60S ribosomal protein eL14)
- ANIA_07003 (60S ribosomal protein eL13)
- ANIA_07107 (60S ribosomal uL30 domain-containing protein)
- ANIA_08176 (60S ribosomal protein uL4)
- ANIA_08704 (60S ribosomal protein eL24)
- ANIA_08856 (ribosomal 60S subunit protein L25)
- ANIA_09465 (60S ribosomal protein uL6)
- ANIA_10681 (60S ribosomal protein eL31)
- rpl17 (60S ribosomal protein uL22)
- rpl37
- rpp1 (ribosomal protein P1)

Identifier: GO:0022625
Parent terms: is a large ribosomal subunit; part of cytosolic ribosome
